Organism: Homo sapiens
Source: ChEA3, Enrichr query co-occurrence library
Content: the 300 genes that most often appear with the factor in gene lists submitted for enrichment analysis

Co-occurring genes (298):
NCOA3, HOOK2, BHLHE40, LRIG1, PDPK1, PXDN, EGR1, PRNP, HHAT, AURKB, KLF6, CELSR1, DNPEP, IRS2, SLC7A5, FANCA, FGFR1, NEURL1, PKN1, ITM2C, PHF19, PLEC, ZNF777, SMIM29, CHD6,
TRAF3, ZMIZ2, RUNX1, AHNAK, NCOR2, INSIG1, CTDSP2, CUX1, SGK1, GNPDA1, ZNF212, DST, IGF1R, REPIN1, COLEC11, THBS1, NOL6, JUN, FOXP1, POLR1G, FOS, DDIT4, MELTF, PLEKHG4, MNT,
SGSM2, INF2, PIGU, NFIX, RBM6, JARID2, AUTS2, LRCH4, GRB10, KLF7, GDF15, HOOK1, DUSP5, TNRC18, ZNF692, MZF1, DDR1, DDOST, MLF2, GOLGA8A, FEM1C, TSC22D1, GABBR1, TAF1C, SERPINB8,
POPDC1, AKAP12, KAT2A, TRIO, MYC, HDAC4, FLNB, CROCC, DHRS3, CHEK2, PITRM1, SREBF1, ABR, SLC16A3, SAMD4A, MMS19, RAPGEF1, KRABD3, PDXK, DUSP6, VEGFA, NAT9, RERE, FOXO3, ARID5B,
IRF1, FASN, ITPR3, KDM6B, SLC7A11, BCAT1, ADAM19, AHSA2P, ZFP36L1, NFKBIZ, ITPKB, RIPOR1, TRIB2, PDE4D, ZNF160, NIPAL3, RORA, SMAD3, CYFIP2, ALDOC, DYNC1H1, ZMIZ1, PLPPR3, SKIL, ID3,
SRCAP, DDR2, ATF3, POLR1B, MARCKSL1, NLRP6, DLEC1, TNFAIP3, ATXN1, RANGAP1, LTBP2, MRTFA, NFIA, DMTF1, PATZ1, SOX9, NR3C1, MYBL2, KDM5B, RGS2, TGIF2, MEGF6, SDK1, PARP12, PCDHGA5,
LDLR, RNASE12, RHOB, PMEPA1, CIRBP, TUBB2A, ZFHX3, ESYT2, MAPK8IP3, IL4R, PIEZO1, EHD1, GADD45B, TRIB3, LOXL2, CDK10, DPYSL2, BRD9, SLC25A37, NISCH, TRIB1, ZBTB20, LMNB1, WDR74, GSE1,
TNS1, VIM, PRKCSH, FOXK1, KCTD15, PHLDA1, EZH2, VCAN, CBLB, ZFP36L2, CELF2, FNDC3B, KLF4, AKAP13, EGFR, LIF, WSB1, PGF, KLF10, LFNG, MAD1L1, IDUA, NUMA1, SMAD7, MXI1,
PRKAG2, SEMA4C, PDE4DIP, PTPRF, RBM47, FOSL2, SLC2A3, LENG8, FCSK, FBXO31, TNK2, SLC2A11, JUND, PBX1, KDM7A, CAPRIN2, SYTL2, RAD54L2, WDR6, NDRG1, TNFRSF21, AGAP1, HECA, MECOM, CHD7,
ASNS, EFNB2, ANKRD11, UNK, SOX4, LTBP1, CRIM1, BRAT1, GSDMB, SLC25A21, SYNE3, FHL2, ATP9A, SLC43A1, PABPC1L, LPAR1, PNISR, CREB5, CCND2, LTBP4, MAN2A2, NETO2, ETS1, SCRIB, SETBP1,
CXXC1, ANXA1, LCOR, BCL2, ICAM1, CHD3, SPHK1, RREB1, NRIP1, SKIC2, ZNF532, ARL4C, PACS2, PLCB1, CNTN1, MACF1, PTPN12, CADPS2, UPP1, UBTF, ID2, GATD3, NEDD4L, PTPRN2, PCED1B,
PUS1, ZNF512B, CAMTA1, MPRIP, MLLT6, ASAP1, MAFF, CEBPD, YPEL5, TP53INP1, COL5A1, MVB12B, JAG1, COL27A1, CCND1, CHD9, DUSP4, PCDHB16, SLC26A6, C1D, BCL11A, KLF5, MYH9

Transcription factor: ZNF783 (zinc finger protein 783)
